Organism: Rattus norvegicus
Source: Alliance of Genome Resources disease annotations
Evidence codes: IEA electronic annotation

Associated genes (1):
- Apoa4 (apolipoprotein A4): implicated via orthology, IEA based on APOA4 (Hsa)

Disease: autosomal dominant tubulointerstitial kidney disease 6
An autosomal dominant tubulointerstitial kidney disease characterized by the onset of slowly progressive chronic renal failure beginning in mid-to-late adulthood that has material basis in heterozygous mutation in the APOA4 gene on chromosome 11q23.
Identifier: DOID:0061121
Synonyms: ADTKD6; APOA4-related disorder
Parent terms: is a autosomal dominant tubulointerstitial kidney disease
